Set: Exophthalmos
Species: Homo sapiens
Database: Enrichr library DisGeNET
Set type: genes associated with a disease
Resource: https://www.disgenet.org

Genes (141):
A2ML1 ABCA12 ABCA5 AFF4 ALPL ASPM ASXL1 ASXL2 ATXN3 B3GALT6 B4GALT7 BANF1 BGN BPNT2 BRAF CANT1 CDC45 CDH11 CDKN1C CDON CITED2 CKAP2L CLP1 COL11A1 COL11A2
COL2A1 COL3A1 COL5A1 CPLX1 CREBBP CRIPT CRTAP CTBP1 CTSK DDR2 DOK7 DVL1 DVL3 EFEMP2 ELMO2 EP300 ERF ESCO2 FAM20C FBN1 FGFR1 FGFR2 FGFR3 FGFRL1 FIG4
FLNA FLNB FOXC1 FZD2 GATA4 GATA5 GATA6 GDF1 GJA5 GPHB5 H19 H19-ICR HERC1 IGF2 IL13 INSR ITCH JAG1 KAT6B KCNJ6 KCNQ1 KCNQ1OT1 KLHL7 KRAS LETM1
LMNA LRP2 LZTR1 MAFB MMP2 MUSK NAA10 NBAS NDE1 NFIX NIPBL NKX2-5 NKX2-6 NLRC4 NLRP3 NRAS NSD1 NSD2 NXN P3H1 P4HB PCLO PDGFRB PEPD PHGDH
POLD1 POR PPARG PSAT1 PTH1R PTPN11 RAF1 RAPSN RASA2 RECQL4 RIT1 RNU4ATAC ROR2 RRAS SEC24D SH3BP2 SH3PXD2B SKI SKIC3 SLC29A3 SLC39A13 SOS1 SOS2 SOST SOX9
TAF1 TBX1 TCF12 TCTN3 TGFB1 TGFB3 TGFBR2 THRB TSHR TWIST1 VAC14 WNT5A XYLT1 ZFPM2 ZIC1 ZMPSTE24
